TP0628103 (TFA)
Homo sapiens, Probes & Drugs

Targets (4):
- MMP12 (matrix metallopeptidase 12): biochemical pActivity 6.14
- MMP14 (matrix metallopeptidase 14): biochemical pActivity 5.77
- MMP2 (matrix metallopeptidase 2): biochemical pActivity 5.6
- MMP7 (matrix metallopeptidase 7): biochemical pActivity 9.77
